# negative regulation of excitatory synapse assembly

Organism: Canis lupus familiaris
Source: Gene Ontology annotations
Aspect: biological process
Evidence codes: IBA biological aspect of ancestor

Any process that stops, prevents or reduces the frequency, rate or extent of excitatory synapse assembly.

Genes annotated directly (1):
- PTPN13 (protein tyrosine phosphatase non-receptor type 13): involved in, IBA

Identifier: GO:1904890
Synonyms: down regulation of excitatory synapse assembly; down regulation of excitatory synapse formation; down-regulation of excitatory synapse assembly; down-regulation of excitatory synapse formation; downregulation of excitatory synapse assembly; downregulation of excitatory synapse formation
Parent terms: is a negative regulation of synapse assembly; is a regulation of excitatory synapse assembly
Regulates: negatively regulates excitatory synapse assembly
